PMC4383005-ncomms7500-s4.xlsx-MinusSpecific filteredGenes-Supplementary Data 3 HES5- Vs HES5 Expression Intensity Ratios During NSC Progression HES5
Homo sapiens, Enrichr library Rummagene transcription factors

Study: PMC4383005
Set type: gene sets mined from supplementary tables of open-access papers
Resource: https://rummagene.com/

Genes (177):
A2M, ACSS1, ACTA2, AMER2, ANK2, ANK3, ANKRD1, ANXA1, ANXA11, ANXA3, APC, BAALC, BASP1, BBS9, BCHE, BCL11A, BMP4, CADM1, CADM2, CADPS, CALB1, CAMK2N1, CBLB, CD9, CDKN1C,
CHL1, CHN2, CHST7, CLASP2, CNTN2, COL1A2, COL3A1, CRABP1, CREB5, CTNND2, DCLK1, DCN, DCX, DDB2, DDIT4, DNER, DPP6, EBF1, EBF3, ELOVL2, EN2, EOMES, EPB41L3, EYA2, FBN2,
FBXL16, FIGNL2, FLNC, FNDC5, FST, FSTL5, GABBR2, GABRB3, GAP43, GDF15, GFRA1, GLB1L2, GREM1, GRIA1, GRIA2, GRM3, HMGA2, ID3, IGF2BP1, IGFBPL1, IMMP2L, INA, IRX5, KCNH2, KIF1A,
KIF21B, KLHL35, KLHL4, KRT8, LAMB1, LGALS3, LHFPL6, LHX1, LRRN3, MAMDC2, MAP6, MFAP2, MTCL1, MYLK, NCAN, NEBL, NEFL, NEFM, NELL2, NEUROD1, NFASC, NFIA, NHLH1, NHLH2, NID2,
NOX4, NPTX2, NR3C1, NRCAM, NSG1, NSG2, NXPH1, OCIAD2, OLFM1, OLIG2, ONECUT2, P3H2, PAK1, PAPPA, PARM1, PCDH8, PCDH9, PCDHB5, PDZRN3, PHACTR2, PHLDA1, PI15, PNMA2, PRAG1, PTPRN2,
PTX3, RBM47, RIPOR2, ROBO2, RSPO3, RTN1, S100A4, SCG3, SCN3A, SEMA3C, SIN3B, SLC17A6, SLC1A2, SLC22A23, SLC6A1, SLC6A6, SLC6A8, SLC7A8, SLIT1, SORBS1, SOX8, SPINK5, ST18, ST6GAL1, ST8SIA4,
STK38, STMN3, SYNPR, SYP, SYT4, TAGLN3, TCEAL7, TFAP2B, TFPI, THBS1, TMEFF2, TMEM158, TMEM163, TMEM170B, TMEM178A, TMOD2, TNC, TNFRSF10A, TNFRSF10B, TNFRSF10C, TNFRSF10D, TNFRSF19, TNNT1, TUBA1C, YPEL3,
ZEB2, ZIC3
